Organism: Saccharomyces cerevisiae S288C
Source: Gene Ontology annotations
Aspect: biological process
Evidence codes: IBA biological aspect of ancestor; IDA direct assay

Genes annotated directly (1):
- CDD1 (cytidine deaminase): involved in, IDA PMID:10501935; IBA

GO term: deoxycytidine catabolic process
The chemical reactions and pathways resulting in the breakdown of deoxycytidine, 2-deoxyribosylcytosine, one of the four major nucleosides of DNA.
Identifier: GO:0006217
Synonyms: deoxycytidine breakdown; deoxycytidine catabolism; deoxycytidine degradation
Parent terms: is a deoxycytidine metabolic process; is a pyrimidine deoxyribonucleoside catabolic process
